Cell type: Germinal center cell, Germinal center, Lymphoma
Species: Homo sapiens
Database: CellMarker 2.0
Papers: Single-cell analysis of germinal-center B cells informs on lymphoma cell of origin and outcome. The Journal of experimental medicine 2020 (PMID 32603407)
Tissue: Germinal center
Condition: Lymphoma

Marker genes (3):
- BCL6 (BCL6 transcription repressor): experiment (PMID 32603407)
- MEF2B (myocyte enhancer factor 2B): experiment (PMID 32603407)
- RSG13: experiment (PMID 32603407)
